# oxiglutatione

Organism: Homo sapiens
Source: DSigDB
Evidence: PubChem bioassay activity

Targets (2):
- AR (androgen receptor): Potency 0.0133 uM; Ratio Potency (uM) 0.0578088 uM; Potency 0.0601 uM
- ESR1 (estrogen receptor 1): Potency 2.371 uM; Potency 7.5624 uM; Ratio Potency (uM) 14.5067 uM
